# L-phenylalanine transmembrane transporter activity

Organism: Bos taurus
Source: Gene Ontology annotations
Aspect: molecular function
Evidence codes: IEA electronic annotation; ISS sequence or structural similarity

Enables the transfer of L-phenylalanine from one side of a membrane to the other. L-phenylalanine is 2-amino-3-phenylpropanoic acid.

Genes annotated directly (1):
- SLC43A2 (solute carrier family 43 member 2): enables, IEA; ISS

Identifier: GO:0015192
Synonyms: L-phenylalanine permease activity
Parent terms: is a aromatic amino acid transmembrane transporter activity; is a L-amino acid transmembrane transporter activity
